actinomycin D
Homo sapiens, DSigDB

Evidence: ChEMBL activity

Targets (7):
- CYP1A2 (cytochrome P450 family 1 subfamily A member 2)
- RECQL (RecQ like helicase): Potency 1412.5 nM; Potency 15848.9 nM; Potency 3548.1 nM; Potency 3162.3 nM
- EHMT2 (euchromatic histone lysine methyltransferase 2): Potency 11220.2 nM
- HTT (huntingtin): Potency 31.6 nM
- CYP2D6 (cytochrome P450 family 2 subfamily D member 6 (gene/pseudogene))
- CYP3A4 (cytochrome P450 family 3 subfamily A member 4)
- ALOX15 (arachidonate 15-lipoxygenase): Potency 12589.3 nM
